Organism: Homo sapiens
Source: Gene Ontology annotations
Aspect: molecular function
Evidence codes: IBA biological aspect of ancestor; IDA direct assay; IEA electronic annotation; IMP mutant phenotype; NAS non-traceable author statement; TAS traceable author statement

Genes annotated directly (13):
- CNGA1 (cyclic nucleotide gated channel subunit alpha 1): enables, IDA PMID:34699778; IBA
- CNGA2 (cyclic nucleotide gated channel subunit alpha 2): enables, IBA
- CNGA3 (cyclic nucleotide gated channel subunit alpha 3): enables, IMP PMID:24164424; IDA PMID:37463923; IBA; IEA
- CNGA4 (cyclic nucleotide gated channel subunit alpha 4): enables, IBA
- CNGB1 (cyclic nucleotide gated channel subunit beta 1): enables, IDA PMID:24164424; IDA PMID:34699778; IBA; IEA
- CNGB3 (cyclic nucleotide gated channel subunit beta 3): enables, IDA PMID:24164424; IDA PMID:37463923; IBA; IEA
- PDE10A (phosphodiesterase 10A): enables, NAS PMID:15938621
- PDE11A (phosphodiesterase 11A): enables, IDA PMID:19689430; IEA
- PDE2A (phosphodiesterase 2A): enables, IMP PMID:15938621; IDA PMID:17329248; IDA PMID:19689430; IDA PMID:19828435
- PDE5A (phosphodiesterase 5A): enables, TAS PMID:15938621; IEA
- PDE6G (phosphodiesterase 6G): enables, IEA
- PDE6H (phosphodiesterase 6H): enables, IEA
- PRKG1 (protein kinase cGMP-dependent 1): enables, IEA

Shown not to apply (1):
- RAPGEF2 (Rap guanine nucleotide exchange factor 2): enables, IDA PMID:10608844; IDA PMID:11359771

GO term: cGMP binding
Binding to cGMP, the nucleotide cyclic GMP (guanosine 3',5'-cyclophosphate).
Identifier: GO:0030553
Synonyms: 3',5' cGMP binding; 3',5'-cGMP binding; cyclic GMP binding
Parent terms: is a cyclic nucleotide binding; is a guanyl ribonucleotide binding; is a anion binding
